# CLOCK-BMAL transcription complex

Organism: Sus scrofa
Source: Gene Ontology annotations
Aspect: cellular component
Evidence codes: IBA biological aspect of ancestor; IEA electronic annotation

Transcription factor complex which interacts with E-box regulatory elements in target genes, including Period (Per1, Per2, Per3) and Cryptochrome (Cry1, Cry2), to activate their transcription during the daytime. The CRY-PER complexes inhibit CLOCK-BMAL1-driven transcription in a negative feedback loop to generate circadian rhythms.

Genes annotated directly (3):
- BMAL2 (basic helix-loop-helix ARNT like 2): part of, IEA
- CLOCK (clock circadian regulator): part of, IBA; IEA
- NPAS2 (neuronal PAS domain protein 2): part of, IBA

Identifier: GO:1990513
Synonyms: CLOCK/BMAL complex
Parent terms: is a RNA polymerase II transcription regulator complex
